Phenotype: Pulmonary capillary hemangiomatosis
Species: Homo sapiens
Database: Human Phenotype Ontology gene annotations
Identifier: HP:0005954
Synonyms: Pulmonary hemangiomas
Parent terms: is a Abnormality of the pulmonary vasculature; is a Capillary hemangioma; is a Hemangiomatosis

Genes with this phenotype in their diseases (4):
- CAPNS1 (calpain small subunit 1): primary pulmonary hypertension 6 (OMIM:620777, 2/2)
- CCND1 (cyclin D1): von Hippel-Lindau disease (OMIM:193300)
- EIF2AK4 (eukaryotic translation initiation factor 2 alpha kinase 4): pulmonary venoocclusive disease 2 (OMIM:234810); Pulmonary capillary hemangiomatosis (ORPHA:199241, very frequent)
- VHL (von Hippel-Lindau tumor suppressor): von Hippel-Lindau disease (OMIM:193300)
